Organism: Drosophila melanogaster
Source: FlyEnrichr library GO Biological Process GeneRIF Predicted zscore
Set type: genes predicted for the term from their co-expression with genes already linked to it

Genes (123):
- 14-3-3zeta (14-3-3zeta)
- 2mit (2mit)
- 5-HT1A (5-hydroxytryptamine (serotonin) receptor 1A)
- 5-HT2B (5-hydroxytryptamine (serotonin) receptor 2B)
- Ace (Acetylcholine esterase)
- Actbeta (Activin-beta)
- AGO1 (Argonaute-1)
- Alk (Anaplastic lymphoma kinase)
- alphaSnap (alpha Soluble NSF attachment protein)
- aPKC (atypical protein kinase C)
- Aplip1 (APPL-interacting protein 1)
- Appl (beta amyloid protein precursor-like)
- AstC-R1 (Allatostatin C receptor 1)
- Atg1 (Autophagy-related 1)
- bchs (blue cheese)
- beat-Ia (beaten path Ia)
- brp (bruchpilot)
- CadN (Cadherin-N)
- Cadps (Calcium-dependent secretion activator)
- CaMKII (Calcium/calmodulin-dependent protein kinase II)
- CASK (CASK)
- chn (charlatan)
- cmpy (crimpy)
- Cow (Carrier of Wingless)
- cpx (complexin)
- ctp (cut up)
- dac (dachshund)
- Dap160 (Dynamin associated protein 160)
- DIP2 (DISCO Interacting Protein 2)
- dlg1 (discs large 1)
- dnc (dunce)
- Dop1R1 (Dopamine 1-like receptor 1)
- Dop1R2 (Dopamine 1-like receptor 2)
- Drep3 (DNA fragmentation factor-related protein 3)
- Dscam2 (Down syndrome cell adhesion molecule 2)
- EcR (Ecdysone receptor)
- eIF4EHP (eukaryotic translation initiation factor 4E homologous protein)
- Eip75B (Ecdysone-induced protein 75B)
- elav (embryonic lethal abnormal vision)
- emc (extra macrochaetae)
- Eph (Eph receptor tyrosine kinase)
- Ephrin (ephrin)
- ewg (erect wing)
- ey (eyeless)
- Fak (Focal adhesion kinase)
- fred (friend of echinoid)
- futsch (futsch)
- fwe (flower)
- Galphao (G protein alpha subunit o)
- Gfrl (Glial cell line-derived neurotrophic family receptor-like)
- gogo (golden goal)
- heph (hephaestus)
- Hr3 (Hormone receptor 3)
- Hs3st-A (Heparan sulfate 3-O sulfotransferase-A)
- Hs3st-B (Heparan sulfate 3-O sulfotransferase-B)
- inaE (inactivation no afterpotential E)
- jeb (jelly belly)
- lap (like-AP180)
- Lar (Leukocyte-antigen-related-like)
- Lis-1 (Lissencephaly-1)
- Lrp4 (LDL receptor related protein 4)
- Lrrk (Leucine-rich repeat kinase)
- mei-P26 (meiotic P26)
- mGluR (metabotropic Glutamate Receptor)
- miple1 (midkine and pleiotrophin 1)
- Mkk4 (MAP kinase kinase 4)
- Nep3 (Neprilysin 3)
- Nf1 (Neurofibromin 1)
- Nlg2 (Neuroligin 2)
- Nlg3 (Neuroligin 3)
- Nrx-1 (Neurexin 1)
- nSyb (neuronal Synaptobrevin)
- Oamb (Octopamine receptor in mushroom bodies)
- Octalpha2R (alpha2-adrenergic-like octopamine receptor)
- pan (pangolin)
- Pc (Polycomb)
- pHCl-1 (pH-sensitive chloride channel 1)
- PIP4K (Phosphatidylinositol 5-phosphate 4-kinase)
- Pka-C1 (Protein kinase, cAMP-dependent, catalytic subunit 1)
- Plc21C (Phospholipase C at 21C)
- PlexB (Plexin B)
- pre-mod(mdg4)-AD (pre-mod(mdg4)-AD)
- Psi (P-element somatic inhibitor)
- pum (pumilio)
- Pur-alpha (Purine-rich binding protein-alpha)
- Pvf3 (PDGF- and VEGF-related factor 3)
- Rab3 (Rab3)
- RabX4 (RabX4)
- Rbfox1 (RNA-binding Fox protein 1)
- Rbp (RIM-binding protein)
- rg (rugose)
- RhoGAPp190 (Rho GTPase activating protein p190)
- rk (rickets)
- robo3 (roundabout 3)
- rut (rutabaga)
- S6kII (Ribosomal protein S6 kinase II)
- Schip1 (Schwannomin interacting protein 1)
- Sema1a (Semaphorin 1a)
- Sema2b (Semaphorin 2b)
- Shal (Shaker cognate l)
- shep (alan shepard)
- shi (shibire)
- side (sidestep)
- Snap25 (Synaptosomal-associated protein 25kDa)
- sNPF (short neuropeptide F precursor)
- sr (stripe)
- Sxl (Sex lethal)
- Syn (Synapsin)
- Syt1 (Synaptotagmin 1)
- Syt4 (Synaptotagmin 4)
- TBPH (TAR DNA-binding protein-43 homolog)
- Ten-a (Tenascin accessory)
- ths (thisbe)
- Tob (Transducer of ERBB2)
- tow (target of wingless)
- toy (twin of eyeless)
- unc-104 (uncoordinated-104)
- unc-13 (unc-13)
- wdb (widerborst)
- wit (wishful thinking)
- wnd (wallenda)
- Wnt5 (Wnt oncogene analog 5)
- Zyx (Zyxin)

Gene set: regulation of synapse maturation (GO:0090128)
